Set: mantle
Species: Homo sapiens
Database: Harmonizome dataset GeneRIF Biological Term Annotations
Description: A fold or lobe or pair of lobes of the body wall of a mollusk or brachiopod that in shell-bearing forms lines the shell and bears shell-secreting glands. (BRENDA Tissue and Enzyme Source Ontology, BTO_0000825)
Set type: biological term
Association: gene-biological term associations from literature-supported statements describing functions of genes
Measurement: association by literature curation

Genes (102):
- IGF2BP3 (insulin like growth factor 2 mRNA binding protein 3)
- GSK3B (glycogen synthase kinase 3 beta)
- CNR1 (cannabinoid receptor 1)
- IL6 (interleukin 6)
- IL12A (interleukin 12A)
- CD274 (CD274 molecule)
- CCND1 (cyclin D1)
- MDM4 (MDM4 regulator of p53)
- CXCR5 (C-X-C motif chemokine receptor 5)
- BMI1 (BMI1 proto-oncogene, polycomb ring finger)
- CTNNB1 (catenin beta 1)
- AURKA (aurora kinase A)
- CDKN2A (cyclin dependent kinase inhibitor 2A)
- S1PR1 (sphingosine-1-phosphate receptor 1)
- MIR17 (microRNA 17)
- PRKCD (protein kinase C delta)
- CDKN1A (cyclin dependent kinase inhibitor 1A)
- BAX (BCL2 associated X, apoptosis regulator)
- TP53 (tumor protein p53)
- CD74 (CD74 molecule)
- CCND2 (cyclin D2)
- IGF1R (insulin like growth factor 1 receptor)
- FCER2 (Fc epsilon receptor II)
- FMOD (fibromodulin)
- WNT10A (Wnt family member 10A)
- TOP2A (DNA topoisomerase II alpha)
- UBR5 (ubiquitin protein ligase E3 component n-recognin 5)
- MTOR (mechanistic target of rapamycin kinase)
- SHH (sonic hedgehog signaling molecule)
- VEGFA (vascular endothelial growth factor A)
- NOTCH1 (notch receptor 1)
- PRDM1 (PR/SET domain 1)
- SOX11 (SRY-box transcription factor 11)
- AURKB (aurora kinase B)
- PIM1 (Pim-1 proto-oncogene, serine/threonine kinase)
- SUZ12 (SUZ12 polycomb repressive complex 2 subunit)
- MYCN (MYCN proto-oncogene, bHLH transcription factor)
- GLI1 (GLI family zinc finger 1)
- MYC (MYC proto-oncogene, bHLH transcription factor)
- CD5 (CD5 molecule)
- SLC29A1 (solute carrier family 29 member 1 (Augustine blood group))
- AKT1 (AKT serine/threonine kinase 1)
- MTAP (methylthioadenosine phosphorylase)
- ITGB1 (integrin subunit beta 1)
- CDKN1B (cyclin dependent kinase inhibitor 1B)
- MCL1 (MCL1 apoptosis regulator, BCL2 family member)
- PTPRJ (protein tyrosine phosphatase receptor type J)
- FOXO3 (forkhead box O3)
- PIK3CD (phosphatidylinositol-4,5-bisphosphate 3-kinase catalytic subunit delta)
- RGS13 (regulator of G protein signaling 13)
- TTK (TTK protein kinase)
- XPO1 (exportin 1)
- CCL19 (C-C motif chemokine ligand 19)
- HAX1 (HCLS1 associated protein X-1)
- PMS1 (PMS1 homolog 1, mismatch repair system component)
- CD160 (CD160 molecule)
- WNT3 (Wnt family member 3)
- GSTP1 (glutathione S-transferase pi 1)
- PMAIP1 (phorbol-12-myristate-13-acetate-induced protein 1)
- CXCL12 (C-X-C motif chemokine ligand 12)
- MLH1 (mutL homolog 1)
- FBXO25 (F-box protein 25)
- MIR16-2 (microRNA 16-2)
- CDK4 (cyclin dependent kinase 4)
- PRKAB1 (protein kinase AMP-activated non-catalytic subunit beta 1)
- RB1 (RB transcriptional corepressor 1)
- AICDA (activation induced cytidine deaminase)
- CCDC50 (coiled-coil domain containing 50)
- BCL2 (BCL2 apoptosis regulator)
- BMP7 (bone morphogenetic protein 7)
- IL10 (interleukin 10)
- MAP3K7 (mitogen-activated protein kinase kinase kinase 7)
- TLR4 (toll like receptor 4)
- HIF1A (hypoxia inducible factor 1 subunit alpha)
- MIR20A (microRNA 20a)
- ADAM10 (ADAM metallopeptidase domain 10)
- STAT3 (signal transducer and activator of transcription 3)
- TNF (tumor necrosis factor)
- MIR16-1 (microRNA 16-1)
- TNFRSF10A (TNF receptor superfamily member 10a)
- CDKN2B (cyclin dependent kinase inhibitor 2B)
- BTK (Bruton tyrosine kinase)
- ROR1 (ROR family WNT receptor 1)
- PDE7B (phosphodiesterase 7B)
- MDM2 (MDM2 proto-oncogene)
- ATM (ATM serine/threonine kinase)
- BACH2 (BACH transcriptional regulator 2)
- PARP1 (poly(ADP-ribose) polymerase 1)
- IL12B (interleukin 12B)
- MME (membrane metalloendopeptidase)
- RRM2 (ribonucleotide reductase regulatory subunit M2)
- SOCS3 (suppressor of cytokine signaling 3)
- ABCG2 (ATP binding cassette subfamily G member 2 (JR blood group))
- CCND3 (cyclin D3)
- CKS1B (CDC28 protein kinase regulatory subunit 1B)
- CXCR4 (C-X-C motif chemokine receptor 4)
- MAOA (monoamine oxidase A)
- DPP4 (dipeptidyl peptidase 4)
- MAP3K14 (mitogen-activated protein kinase kinase kinase 14)
- RAF1 (Raf-1 proto-oncogene, serine/threonine kinase)
- PIK3CA (phosphatidylinositol-4,5-bisphosphate 3-kinase catalytic subunit alpha)
- MKI67 (marker of proliferation Ki-67)
